TG(18:2(9Z,12Z)/22:2(13Z,16Z)/20:3n6)
Homo sapiens, Harmonizome dataset HMDB Metabolites of Enzymes

Link: http://www.hmdb.ca/metabolites/HMDB52699
Set type: metabolite
Association: protein-metabolite associations by manual literature curation
Measurement: association by literature curation

Genes (34):
CPT1B, APOC3, MOGAT1, SLC27A1, LIPF, LIPE, DGAT1, LIPG, PNPLA4, APOA4, PNLIP, APOA1, PNLIPRP1, LIPA, CD36, DGAT2, CEL, MOGAT2, APOE, CETP, MOGAT3, CES1, APOB, MTTP, MGLL,
PNPLA3, LPL, P4HB, PNLIPRP2, PLB1, CPT2, LIPC, APOA5, CPT1A
